# ZNF280A (zinc finger protein 280A)

Organism: Homo sapiens
Source: ChEA3 tissue library, retina
Content: genes co-expressed with the factor in samples of this tissue

Co-expressed genes (300):
SLC24A5, TCEA1P3, ZSWIM5P2, EEF1DP1, LDHAL6EP, SLC5A6, GPR143, AC093787.1, PYGM, ARMC8P1, AC090505.5, UNC13D, CDKN1C, ZNF511-PRAP1, RAB38, TMEM88, CYTL1, ACY1, RP11-744K17.3, FGF16, SYTL3, SLC45A2, SERPINF2, BAIAP2, PGR,
RENBP, TYR, HIGD2A, LINC03040, ST3GAL4, CERS1, AC007325.2, INPP5K, SOSTDC1, TTLL4, GSTK1, OCA2, TMEM139, RPL36AP29, TM7SF2, SPG21, CTC-435M10.3, SLC19A1, OR51E2, MTRNR2L4, CD79B, SMARCE1P5, PTH, CABCOCO1, SLC35D3,
SAMM50, TMEM255A, CYP27A1, SCARB1, CBX3P7, MGST2, TMEM125, KATNA1, HLA-U, TPRN, ITPKB, SEMA4A, BMP6, DSC1, CDK18, ADSS1, ACOX2, ZDHHC4, TMEM205, BAIAP2L2, COMMD6, SFRP5, BTC, CDO1, STRA6,
FAM178B, PSKH1, GDF1, STX8P1, LRCOL1, RP11-374M1.9, TSKU, ALDH3B1, RLN2, ABHD14B, IFTAP, LIPE, VPS18, PHETA2, HACL2, SMIM1, MRPS18A, SGK1, PAK4, FN3K, NDUFB5, CTD-2012J19.2, PLCD1, TRIM47, UPK3A,
KLK12, TNFRSF14, GSX2, MFRP, NDUFB4, ABCB9, PAK6, SLC29A4, DHRSX, MYBPH, DDIT4L, NUDT14, CYB5R2, CD276, CCDC33, ATP13A1, EPB41L4B, SNTA1, POLL, RPL37P15, ITGB4, TOM1, SIRT2, XXBAC-BPG181B23.6, KCNQ4,
CSF1R, ASPG, TMEM256, SSR2, ATRAID, PLEKHG6, RP11-326A19.5, MPDU1, PPARGC1A, LRRN2, NSMCE1, TMEM147, TMEM151A, SARDH, RP11-639F1.2, ARHGEF3, SLC16A8, CYP2W1, EPHX3, DNAJC4, RP11-3K24.1, AC012065.5, NCCRP1, DENND1C, DCPS,
RFTN1, EMILIN3, ARAF, TMEM191B, SLC4A4, SMIM19, PRKCQ, GHDC, AC144568.4, CSTB, PRMT6, TMEM135, SLC13A3, RPS28P7, AKT2, LRRC20, SOX10, GYG2, HS1BP3, SULT1A1, FAM151A, GSTP1, TMBIM4, IL17RD, NUDT7,
IL17RE, SLC4A2, NLRX1, COQ8B, TUBA8, FIS1, ECHDC3, KLK11, TREX1, PLD5, TUBB4A, ERF, SCT, TMEM86A, APH1A, TMEM109, LIPG, SELENOW, MYRF, CRB3, SPNS1, LARGE2, CFHR1, SPNS3, CTA-292E10.7,
MMS19, COX6CP5, ABHD4, B4GALT3, TMC4, CNIH1, SLC2A1, SHISA5, DUSP4, PLXND1, YIPF1, DAD1, SERPINB9, TMEM51, USE1, NYX, GYS1, RILP, TMEM120A, IDH2, ALG12, ACER1, PIGS, DMAC1, GTF3A,
HSD17B2, PRSS33, TMEM179B, RAPSN, PLTP, COX7C, TSPAN6, PEX11G, TMEM164, CLCN2, CLTRN, CCDC159, OXA1L, PTK2B, ERMN, TMEM98, OSTC, TEX2, TEX264, SULF1, MYG1, PPFIBP2, COX7B, EIF4A2P1, PRMT7,
PMS2P9, PGAM2, RUSF1, CAPN3, DHCR7, RP4-539M6.19, LHFPL6, LEPROTL1, LRRC41, PIP5K1C, AC005682.6, RP11-161H23.8, NTNG1, HLA-K, NHERF1, NDUFA8, STIM1, AGA, SPATA31A5, NANOS1, RTKN, PRAP1, CDH19, ABR, SLC7A8,
GLMP, CRISPLD1, PIGO, FADS2, SDHDP6, RP11-359M6.2, DESI2, TSPAN10, CCDC8, ITIH5, FAM53B, GULP1, LCN10, C17orf107, SERPINA1, TRAPPC2L, RPL39P40, PDK2, IL13RA2, DAAM2, MOCS1, TUBB8P9, TPD52L1, ESPNL, SLC7A4
